Organism: Xenopus laevis
Source: Gene Ontology annotations
Aspect: biological process
Evidence codes: ISS sequence or structural similarity

Genes annotated directly (1):
- zdhhc15.L (zinc finger DHHC-type containing 15 L homeolog): acts upstream of or within, ISS

GO term: peptidyl-L-cysteine S-palmitoylation
The covalent attachment of a palmitoyl group to a sulfur (S) atom within a cysteine residue to form peptidyl-S-palmitoyl-L-cysteine.
Identifier: GO:0018230
Synonyms: peptidyl-cysteine S-palmitoylation; peptidyl-S-palmitoyl-L-cysteine anabolism from peptidyl-cysteine; peptidyl-S-palmitoyl-L-cysteine biosynthetic process from peptidyl-cysteine; peptidyl-S-palmitoyl-L-cysteine formation from peptidyl-cysteine; peptidyl-S-palmitoyl-L-cysteine synthesis from peptidyl-cysteine
Parent terms: is a protein palmitoylation
